Organism: Schizosaccharomyces pombe
Source: PomBase single-locus phenotype annotations

Genes whose perturbation gives this phenotype (3):
- red1 (protein Red1): red1delta (deletion, microscopy) PMID:32012158; red1-E32R (amino_acid_mutation, Not assayed or wild type, cell growth assay) PMID:36002457; red1-L205R (amino_acid_mutation, Not assayed or wild type, cell growth assay) PMID:36002457
- mtl1 (exosome RNA helicase subunit Mtl1): mtl1-cs5 (unknown, Not assayed or wild type, microscopy) PMID:32012158
- mmi1 (YTH family RNA-binding protein Mmi1): mmi1delta (deletion, microscopy) PMID:32012158

Phenotype: decreased protein localization to nuclear exosome focus
A cell phenotype observed in the vegetative growth phase of the life cycle in which the localization of a protein to nuclear exosome foci is decreased. Nuclear exosome foci, also called Mmi1 foci, are small structures that form within the nucleus, and contain proteins involved in degrading meiosis-specific RNAs during the mitotic cell cycle, such as Mmi1, Iss10, and Red1.
Identifier: FYPO:0007280
Synonyms: decreased protein localisation to nuclear exosome focus; decreased protein localization to Mmi1 focus; decreased protein localization to Mmi1 nuclear focus complex; decreased protein localization to nuclear exosome foci; decreased protein localization to nuclear exosome focus during vegetative growth; reduced protein localization to nuclear exosome focus
Parent terms: is a abnormal protein localization to nuclear exosome focus
